Gene set: acan
Organism: Homo sapiens
Source: Harmonizome dataset GeneRIF Biological Term Annotations
Set type: biological term
Association: gene-biological term associations from literature-supported statements describing functions of genes
Measurement: association by literature curation
aggrecan. This gene is a member of the aggrecan/versican proteoglycan family. The encoded protein is an integral part of the extracellular matrix in cartilagenous tissue and it withstands compression in cartilage. Mutations in this gene may be involved in skeletal dysplasia and spinal degeneration. Multiple alternatively spliced transcript variants that encode different protein isoforms have been observed in this gene. [provided by RefSeq, Jul 2008] (NCBI Entrez Gene Database, 176)

Genes (8):
ACAN, HGF, MET, MIR140, NPPB, RALA, SHOX2, SOX9
